# PMC9644071-DataSheet2.DOCX-32-SGK223 PRAG1

Organism: Homo sapiens
Source: Enrichr library Rummagene kinases
Set type: gene sets mined from supplementary tables of open-access papers
Resource: https://rummagene.com/

Genes (18):
CBX1, CDK5RAP3, COPZ2, EFCAB3, HOXB2, HOXB3, HOXB4, HOXB5, HOXB7, MLYCD, NECAB2, OSGIN1, RNF146, RSPO3, SYNE1, TRPS1, UBASH3B, XKR6

Study: PMC9644071
